loss of glutamate neurons
Mus musculus, Mouse Genome Informatics, Mammalian Phenotype annotations of single-gene genotypes

loss of the neurons that utilize glutamate as a neurotransmitter, commonly due to an apoptotic event

Identifier: MP:0003248
Parent terms: is a abnormal glutaminergic neuron morphology

Genes whose perturbation gives this phenotype (1):
- Fgf2 (fibroblast growth factor 2): Fgf2<tm1Doe>/Fgf2<tm1Doe> PMID:11826116; Fgf2<tm1Bas>/Fgf2<tm1Bas> PMID:11826116
